Organism: Homo sapiens
Source: miEAA, miRTarBase mature

microRNAs (9):
hsa-miR-99a-5p hsa-miR-320a-3p hsa-miR-16-5p hsa-miR-17-5p hsa-miR-196a-5p hsa-miR-100-5p hsa-miR-31-5p hsa-miR-10a-5p hsa-miR-454-3p

microRNA set: MED12
